Impaired Contextual Conditioning Behavior MP:0009454
Mus musculus, Enrichr library MGI Mammalian Phenotype Level 4 2024

Set type: genes associated with a phenotype
Resource: http://www.informatics.jax.org/

Genes (93):
- Fuca1 (fucosidase, alpha-L- 1, tissue)
- Pgbd5 (piggyBac transposable element derived 5)
- Wwc1 (WW, C2 and coiled-coil domain containing 1)
- Lrrn4 (leucine rich repeat neuronal 4)
- Cdc14b (CDC14 cell division cycle 14B)
- Myt1l (myelin transcription factor 1-like)
- Tspan7 (tetraspanin 7)
- Arc (activity regulated cytoskeletal-associated protein)
- Prkab1 (protein kinase, AMP-activated, beta 1 non-catalytic subunit)
- Scn1a (sodium channel, voltage-gated, type I, alpha)
- Ptchd1 (patched domain containing 1)
- Itm2b (integral membrane protein 2B)
- Matr3 (matrin 3)
- Uhrf2 (ubiquitin-like, containing PHD and RING finger domains 2)
- Trpv1 (transient receptor potential cation channel, subfamily V, member 1)
- Fgf13 (fibroblast growth factor 13)
- Kif17 (kinesin family member 17)
- Ubd (ubiquitin D)
- Slc6a8 (solute carrier family 6 (neurotransmitter transporter, creatine), member 8)
- Gmppa (GDP-mannose pyrophosphorylase A)
- Zdhhc5 (zinc finger, DHHC domain containing 5)
- Gria1 (glutamate receptor, ionotropic, AMPA1 (alpha 1))
- Rnf19a (ring finger protein 19A)
- Chrna2 (cholinergic receptor nicotinic alpha 2 subunit)
- Nsmf (NMDA receptor synaptonuclear signaling and neuronal migration factor)
- Klf9 (Kruppel-like transcription factor 9)
- Phf6 (PHD finger protein 6)
- Phf8 (PHD finger protein 8)
- Rasgrf1 (RAS protein-specific guanine nucleotide-releasing factor 1)
- Ythdf1 (YTH N6-methyladenosine RNA binding protein 1)
- Shisa7 (shisa family member 7)
- Esr2 (estrogen receptor 2 (beta))
- Gnpat (glyceronephosphate O-acyltransferase)
- Shank3 (SH3 and multiple ankyrin repeat domains 3)
- Upf3b (UPF3 regulator of nonsense transcripts homolog B (yeast))
- Zfp804a (zinc finger protein 804A)
- Nexmif (neurite extension and migration factor)
- Tmem108 (transmembrane protein 108)
- Bbs4 (Bardet-Biedl syndrome 4)
- Chrm3 (cholinergic receptor, muscarinic 3, cardiac)
- Ap4e1 (adaptor-related protein complex AP-4, epsilon 1)
- Kcnab2 (potassium voltage-gated channel, shaker-related subfamily, beta member 2)
- Crbn (cereblon)
- Nlgn3 (neuroligin 3)
- Pogz (pogo transposable element with ZNF domain)
- Slc2a1 (solute carrier family 2 (facilitated glucose transporter), member 1)
- Ube3a (ubiquitin protein ligase E3A)
- Gabbr2 (gamma-aminobutyric acid type B receptor subunit 2)
- Ftsj1 (FtsJ RNA 2'-O-methyltransferase 1)
- Camk2b (calcium/calmodulin-dependent protein kinase II, beta)
- Nrep (neuronal regeneration related protein)
- Tcf4 (transcription factor 4)
- Grn (granulin)
- Cdkl5 (cyclin dependent kinase like 5)
- Kdm5c (lysine demethylase 5C)
- Ccdc88a (coiled coil domain containing 88A)
- Tmem35a (transmembrane protein 35A)
- Mapt (microtubule-associated protein tau)
- Nlgn2 (neuroligin 2)
- Sp4 (trans-acting transcription factor 4)
- Arx (aristaless related homeobox)
- C1ql3 (C1q-like 3)
- Gatad2b (GATA zinc finger domain containing 2B)
- Adarb2 (adenosine deaminase, RNA-specific, B2)
- Ehmt1 (euchromatic histone methyltransferase 1)
- Nrn1 (neuritin 1)
- Sorbs2 (sorbin and SH3 domain containing 2)
- Mecp2 (methyl CpG binding protein 2)
- Efna3 (ephrin A3)
- Tubg1 (tubulin, gamma 1)
- Ctnnb1 (catenin beta 1)
- Atrx (ATRX, chromatin remodeler)
- Ube2a (ubiquitin-conjugating enzyme E2A)
- Mmp9 (matrix metallopeptidase 9)
- Dipk1c (divergent protein kinase domain 1C)
- Cpne6 (copine VI)
- Kcnt1 (potassium channel, subfamily T, member 1)
- Camk4 (calcium/calmodulin-dependent protein kinase IV)
- Pgap4 (post-GPI attachment to proteins GalNAc transferase 4)
- Itsn1 (intersectin 1 (SH3 domain protein 1A))
- Stx1a (syntaxin 1A (brain))
- Kmt2d (lysine (K)-specific methyltransferase 2D)
- Ksr1 (kinase suppressor of ras 1)
- Hspa4 (heat shock protein family A (Hsp70) member 4)
- Git1 (GIT ArfGAP 1)
- Atp1a3 (ATPase, Na+/K+ transporting, alpha 3 polypeptide)
- Grin2a (glutamate receptor, ionotropic, NMDA2A (epsilon 1))
- Zic2 (zinc finger protein of the cerebellum 2)
- Hmbox1 (homeobox containing 1)
- Homer1 (homer scaffolding protein 1)
- Carf (calcium response factor)
- Comt (catechol-O-methyltransferase)
- Eif4g1 (eukaryotic translation initiation factor 4, gamma 1)
